Neg Reg Phosphatidylinositol 3-Kinase/Protein Kinase B Signal Transduction (GO:0051898)
Homo sapiens, Enrichr library GO Biological Process 2026

Set type: genes annotated to a Gene Ontology biological process
Resource: http://www.geneontology.org/

Genes (47):
- INPP5K (inositol polyphosphate-5-phosphatase K)
- DAB2IP (DAB2 interacting protein)
- NOP53 (NOP53 ribosome biogenesis factor)
- MUL1 (mitochondrial E3 ubiquitin protein ligase 1)
- DRD3 (dopamine receptor D3)
- USP49 (ubiquitin specific peptidase 49)
- PTPRJ (protein tyrosine phosphatase receptor type J)
- THEM4 (thioesterase superfamily member 4)
- GPER1 (G protein-coupled estrogen receptor 1)
- PIK3IP1 (phosphoinositide-3-kinase interacting protein 1)
- FKBP5 (FKBP prolyl isomerase 5)
- SH2B3 (SH2B adaptor protein 3)
- RUBCN (rubicon autophagy regulator)
- PHLPP1 (PH domain and leucine rich repeat protein phosphatase 1)
- OTUD3 (OTU deubiquitinase 3)
- DDIT3 (DNA damage inducible transcript 3)
- TSC2 (TSC complex subunit 2)
- PPP2R1A (protein phosphatase 2 scaffold subunit Aalpha)
- NHERF1 (NHERF family PDZ scaffold protein 1)
- TREM2 (triggering receptor expressed on myeloid cells 2)
- PLEKHA1 (pleckstrin homology domain containing A1)
- CIB1 (calcium and integrin binding 1)
- PIK3CB (phosphatidylinositol-4,5-bisphosphate 3-kinase catalytic subunit beta)
- SFRP5 (secreted frizzled related protein 5)
- ARRB2 (arrestin beta 2)
- PLK3 (polo like kinase 3)
- AIM2 (absent in melanoma 2)
- SIRT1 (sirtuin 1)
- DAG1 (dystroglycan 1)
- MSTN (myostatin)
- PTEN (phosphatase and tensin homolog)
- SIRT7 (sirtuin 7)
- HLA-G (major histocompatibility complex, class I, G)
- NLRC3 (NLR family CARD domain containing 3)
- BANK1 (B cell scaffold protein with ankyrin repeats 1)
- DRD2 (dopamine receptor D2)
- FLCN (folliculin)
- PDCD6 (programmed cell death 6)
- PPARA (peroxisome proliferator activated receptor alpha)
- PPP2CA (protein phosphatase 2 catalytic subunit alpha)
- PIP5KL1 (phosphatidylinositol-4-phosphate 5-kinase like 1)
- RACK1 (receptor for activated C kinase 1)
- PHLDA3 (pleckstrin homology like domain family A member 3)
- STAMBP (STAM binding protein)
- MAGI2 (membrane associated guanylate kinase, WW and PDZ domain containing 2)
- HYAL2 (hyaluronidase 2)
- TWIST1 (twist family bHLH transcription factor 1)
